Organism: Homo sapiens
Source: Rat Genome Database Pathway Ontology annotations
Evidence codes: EXP inferred from experiment

Genes annotated directly: EXP from SMPDB (30):
ADRA1A, ATP1A4, POMC, SCN10A, ATP1B3, KCNIP2, GRIN3A, SLC6A2, GRIN2A, OPRM1, CACNA1A, CACNB1, ATP1A2, FXYD2, SLC6A4, CHRNA4, ATP1B1, SCN1B, GRIN1, ATP1A1, SLC6A3, HTR1A, ATP1B4, ATP1A3, ATP1B2,
KCND2, DRD1, CHRNB2, CACNA2D2, PCSK2

Pathway: levorphanol pharmacodynamics pathway
The pathway of levorphanol-target interaction and of the biochemical or physiological responses to drug. The drug acts primarily as a mu-receptor agonist, but it can be an agonist or antagonist for several other receptors. Genetic variations can cause differences in the response of the organism to the drug.
Identifier: PW:0002556
Parent terms: is a levorphanol drug pathway
